Arsenic Encephalopathy
Homo sapiens, Harmonizome dataset DisGeNET Gene-Disease Associations

Link: https://www.disgenet.org/browser/0/1/0/C0751851
Set type: disease
Association: gene-disease associations curated from genetic association studies
Measurement: genetic association by data aggregation from genome-wide association and other genetic association studies

Genes (61):
- AKAP9 (A-kinase anchoring protein 9)
- AQP9 (aquaporin 9)
- AS3MT (arsenite methyltransferase)
- ATXN7 (ataxin 7)
- CCL20 (C-C motif chemokine ligand 20)
- CCL3L3 (C-C motif chemokine ligand 3 like 3)
- CCL4 (C-C motif chemokine ligand 4)
- CCRL2 (C-C motif chemokine receptor like 2)
- CD44 (CD44 molecule (IN blood group))
- CD83 (CD83 molecule)
- CRP (C-reactive protein)
- CXCL2 (C-X-C motif chemokine ligand 2)
- CXCL3 (C-X-C motif chemokine ligand 3)
- ERCC1 (ERCC excision repair 1, endonuclease non-catalytic subunit)
- ERCC3 (ERCC excision repair 3, TFIIH core complex helicase subunit)
- ERCC4 (ERCC excision repair 4, endonuclease catalytic subunit)
- GADD45B (growth arrest and DNA damage inducible beta)
- GOLGA4 (golgin A4)
- HSPA1B (heat shock protein family A (Hsp70) member 1B)
- ID2 (inhibitor of DNA binding 2)
- IER3 (immediate early response 3)
- IL1A (interleukin 1 alpha)
- IL1B (interleukin 1 beta)
- IL1RN (interleukin 1 receptor antagonist)
- INPP5A (inositol polyphosphate-5-phosphatase A)
- KCNJ2 (potassium inwardly rectifying channel subfamily J member 2)
- KRT10 (keratin 10)
- MINPP1 (multiple inositol-polyphosphate phosphatase 1)
- MT1A (metallothionein 1A)
- MTHFR (methylenetetrahydrofolate reductase)
- N4BP2L2 (NEDD4 binding protein 2 like 2)
- NDUFB8 (NADH:ubiquinone oxidoreductase subunit B8)
- NR4A2 (nuclear receptor subfamily 4 group A member 2)
- PDE4B (phosphodiesterase 4B)
- PELI1 (pellino E3 ubiquitin protein ligase 1)
- PFKFB3 (6-phosphofructo-2-kinase/fructose-2,6-biphosphatase 3)
- PIAS1 (protein inhibitor of activated STAT 1)
- PNP (purine nucleoside phosphorylase)
- PTX3 (pentraxin 3)
- RFX3 (regulatory factor X3)
- RGS1 (regulator of G protein signaling 1)
- RUFY3 (RUN and FYVE domain containing 3)
- SFPQ (splicing factor proline and glutamine rich)
- SKIL (SKI like proto-oncogene)
- SOD2 (superoxide dismutase 2)
- SOX18 (SRY-box transcription factor 18)
- SRP68 (signal recognition particle 68)
- SSBP1 (single stranded DNA binding protein 1)
- TAF1D (TATA-box binding protein associated factor, RNA polymerase I subunit D)
- TNF (tumor necrosis factor)
- TNFAIP6 (TNF alpha induced protein 6)
- TNIK (TRAF2 and NCK interacting kinase)
- TP53 (tumor protein p53)
- TRA2A (transformer 2 alpha homolog)
- TRAPPC10 (trafficking protein particle complex subunit 10)
- UBE2E1 (ubiquitin conjugating enzyme E2 E1)
- USO1 (USO1 vesicle transport factor)
- USP13 (ubiquitin specific peptidase 13)
- ZFAND6 (zinc finger AN1-type containing 6)
- ZNF267 (zinc finger protein 267)
- ZNF331 (zinc finger protein 331)
